# tissue regeneration

Organism: Bos taurus
Source: Gene Ontology annotations
Aspect: biological process
Evidence codes: IBA biological aspect of ancestor; IEA electronic annotation; ISS sequence or structural similarity

The regrowth of lost or destroyed tissues.

Genes annotated directly (4):
- APOD (apolipoprotein D): involved in, IEA; ISS
- CPQ (carboxypeptidase Q): involved in, ISS
- GAP43 (growth associated protein 43): involved in, IBA
- PTN (pleiotrophin): involved in, ISS

Genes annotated directly: involved in, IEA (5):
APOA5, CDKN1A, LOC101906200, MUSTN1, NINJ2

Further genes annotated to more specific terms (16):
ASCL3, CD9, FZD9, PTGFRN, MSTN, HDGFL2, GJA1, ANXA1, IGF1, TMEM182, CFLAR, GATA4, CD81, VPS54, YAP1, SELENON

Identifier: GO:0042246
Parent terms: is a regeneration; is a developmental growth; is a animal gross anatomical part developmental process
Child terms with annotated genes: skeletal muscle tissue regeneration (11); cardiac muscle tissue regeneration (2); neural tissue regeneration (1); epithelium regeneration (1); bone regeneration (1)
